# positive regulation of natural killer cell chemotaxis

Organism: Bos taurus
Source: Gene Ontology annotations
Aspect: biological process
Evidence codes: IEA electronic annotation; ISS sequence or structural similarity

Any process that activates or increases the frequency, rate or extent of natural killer cell chemotaxis.

Genes annotated directly (2):
- CCL3 (chemokine (C-C motif) ligand 3): involved in, ISS
- CCL5 (C-C motif chemokine ligand 5): involved in, IEA

Identifier: GO:2000503
Parent terms: is a positive regulation of lymphocyte chemotaxis; is a regulation of natural killer cell chemotaxis
Regulates: positively regulates natural killer cell chemotaxis
